Gene set: PF-3758309
Species: Homo sapiens
Database: Harmonizome dataset DGIdb Drug Targets 2026
Link: https://dgidb.org/results?searchType=drug&searchTerms=PF-3758309
Set type: drug
Association: protein-drug associations by data aggregation and curation
Measurement: association by data aggregation

Genes (7):
PAK6, PAK3, PAK5, PAK4, PAK2, LATS1, PAK1
